Organism: Homo sapiens
Source: MSigDB 2026.2.Hs, GO biological process

Members (14):
ADAM11 AKT1 CAPN2 GRIA1 LPAR5 MTOR P2RX4 SCN10A SCN11A SCN3A TACR1 THBS1 THBS4 TSPO

Gene set: GOBP_BEHAVIORAL_RESPONSE_TO_PAIN
behavioral response to pain
Exact source: GO:0048266
